3'-5' DNA helicase activity (GO:0043138)
Mus musculus, miEAA, GO Annotations indirect mature

microRNAs (52):
- mmu-miR-101c
- mmu-miR-10a-5p
- mmu-miR-10b-5p
- mmu-miR-1195
- mmu-miR-1199-5p
- mmu-miR-129-1-3p
- mmu-miR-129-2-3p
- mmu-miR-139-3p
- mmu-miR-1964-5p
- mmu-miR-201-5p
- mmu-miR-223-3p
- mmu-miR-24-3p
- mmu-miR-28a-5p
- mmu-miR-290a-5p
- mmu-miR-292a-5p
- mmu-miR-297a-5p
- mmu-miR-298-5p
- mmu-miR-3089-5p
- mmu-miR-324-3p
- mmu-miR-339-5p
- mmu-miR-343
- mmu-miR-3473b
- mmu-miR-3473c
- mmu-miR-452-3p
- mmu-miR-466d-5p
- mmu-miR-466f-3p
- mmu-miR-466h-5p
- mmu-miR-466i-5p
- mmu-miR-466j
- mmu-miR-466k
- mmu-miR-466l-5p
- mmu-miR-466m-5p
- mmu-miR-466n-5p
- mmu-miR-466q
- mmu-miR-467f
- mmu-miR-490-5p
- mmu-miR-5104
- mmu-miR-5114
- mmu-miR-532-3p
- mmu-miR-541-5p
- mmu-miR-669c-3p
- mmu-miR-669d-5p
- mmu-miR-669m-5p
- mmu-miR-692
- mmu-miR-706
- mmu-miR-708-5p
- mmu-miR-709
- mmu-miR-7a-5p
- mmu-miR-7b-5p
- mmu-miR-804
- mmu-miR-871-5p
- mmu-miR-876-5p
